Set: nin
Organism: Homo sapiens
Source: Harmonizome dataset GeneRIF Biological Term Annotations
Set type: biological term
Association: gene-biological term associations from literature-supported statements describing functions of genes
Measurement: association by literature curation
ninein (GSK3B interacting protein). This gene encodes one of the proteins important for centrosomal function. This protein is important for positioning and anchoring the microtubules minus-ends in epithelial cells. Localization of this protein to the centrosome requires three leucine zippers in the central coiled-coil domain. Multiple alternatively spliced transcript variants that encode different isoforms have been reported. [provided by RefSeq, Jul 2008] (NCBI Entrez Gene Database, 51199)

Genes (2):
APC, NIN
